nicotinamide riboside transmembrane transporter activity
Aspergillus nidulans FGSC A4, Gene Ontology annotations

Enables the transfer of nicotinamide riboside, which is a pyridine-3-carboxamide covalently bonded to a ribose sugar, from one side of a membrane to the other.

Identifier: GO:0034257
Parent terms: is a nucleoside transmembrane transporter activity
Aspect: molecular function
Evidence codes: IBA biological aspect of ancestor

Genes annotated directly (1):
- ANIA_02053 (nucleoside transmembrane transporter FUN26): enables, IBA
